Organism: Homo sapiens
Source: Enrichr library Jensen TISSUES (part 2 of 2)
Set type: genes or proteins expressed in a tissue or cell type
Resource: http://tissues.jensenlab.org/

Genes, continued:
YWHAH, PRKG1, ZFP36L1, TMEM25, CALD1, CSNK2B, P4HTM, TFEB, APC2, BEND5, PPP4R3B, TIGD5, XRCC5, NDUFA11, PTTG1IP, GDPD2, DTX4, MAGED2, EIF3I, ESYT2, MOAP1, GLO1, NOM1, FOXO4, TIGD6,
ERAP1, CFAP36, TRIM8, ZMIZ1, PDE12, TOMM70, ZNF83, GGCT, CHD6, METTL14, CTSD, EEF1A2, KCNS1, RNPEPL1, SUSD1, PCMT1, PYM1, CCDC28A, CRIP1, YTHDF1, BLZF1, TFE3, NUDT3, E7EQL1, NAAA,
TRIM63, GDI1, SDC4, SNX5, BTBD16, ZNF32, RMDN3, APLP2, MMADHC, TMSB4X, SPPL2A, BCAT2, REPIN1, DGKE, DDX46, TUBA1A, PGRMC1, ARHGEF25, ELOVL4, MACROH2A1, CASC3, LSAMP, SKP1, PRG4, SYT4,
CCL2, RPL15, HSPBP1, CARS1, JMJD1C, DYDC1, CCT3, FOXA3, POC1B, MRPL28, SAPCD1, PPP1CC, CCAR1, MNT, KIAA0513, SELENOK, IGBP1, B4GALT4, POLG, ZNF385A, ASXL2, CSRP1, PRELID1, DHX9, PRAM1,
AIG1, CTSL, UBE2Q2, CCER1, YTHDC1, EIF3A, SHOC2, TIGD4, COLGALT1, ECM2, GNL3, ESRRA, EIF4E2, CCN2, DGKB, CIDEB, NFKBIA, MAOA, PDLIM4, RFX5, BZW2, ABHD14B, CUBN, PMPCB, ID1,
TARS1, PITPNB, IFNGR2, CPSF7, KIAA1143, CSGALNACT2, POLDIP3, CTNNA3, GNG3, SHFL, SEPTIN11, TAGLN, OVOL2, SAFB2, NPHP3, MAP1B, COG6, SH3BGRL, MBNL1, CNBP, NOAZFP, COX7A2L, TBL1XR1, SCG2, ADAMTS19,
RPL27, LZTR1, ELOVL5, MRPL57, MRPS26, TMEM50B, DCTN3, GSTZ1, RPL35A, SF3A1, OGFR, LACTB, PTRHD1, NKAP, MATN2, RARS2, MAP2K3, PHF1, AC115618, DOCK9, SUMO1, JSRP1, PARP8, MNMIP1, RHOC,
NSF, ZFAND4, CFAP43, TSC1, MICOS13, PARL, SRSF9, RNF4, TAC1, UBL3, IRS2, GRAMD2A, GTF2F2, HHLA2, RBBP8NL, BHLHE40, USP47, LIPI, SYN1, MOB4, ITGA5, F3, TRPS1, PLEKHH2, KIAA1586,
IFI30, FBH1, PDIA3, PRR34, TXNL4A, COX7A1, AFF3, ATP6V1B2, DAW1, PMP2, PNMA1, RBM11, DPY30, DVL1, CHST2, TPMT, GALT, VPS26A, RPL18A, UBE2V2, DSEL, TSPAN13, SUMO4, GOLGA3, NME7,
METTL26, PSME1, LENG1, KARS1, PLPP7, DHRSX, C9orf85, ARL5A, AASDHPPT, PSMB2, SPANXD, MRPL41, ZNF721, COL28A1, PRSS48, NFU1, NCOA4, RFPL1, COL24A1, NUMB, PARP10, RAB11FIP5, SAP18, BIVM, MYO5B,
AKR1E2, PFN2, LAMB4, TM9SF4, YWHAZ, DYNLT1, CUEDC2, GCSH, CHLSN, ETS2, IQGAP3, ZCRB1, BICRA, CEP85L, PKIG, TRIM51, HSPA9, LRRK2, YWHAB, CLTC, DNAJB1, TNFRSF9, STX8, DGCR2, STEAP3,
TRIM16L, RPL21, CTNNAL1, PSMD13, MFSD2B, TACC1, RPLP2, EGFL8, TRIOBP, FOSB, PLEKHB1, CCNP, FLII, WNK2, CHD4, TNS3, SCRG1, DRAP1, SARAF, EPB41L5, ARHGAP4, NDUFB5, MYC, MRPS10, SUCO,
SRPX, DUSP22, STRA13, C2orf69, EPB41L3, DHX30, AMZ2, SERPINB6, GAS7, RSPO2, SREBF2, SLC25A51, CDC42SE2, TAF9, ARMC5, ITPK1, MOBP, KLK1, SPAG8, CTDSP1, CLINT1, DEGS1, MRPL20, PIGT, IER3,
RPS10, NBEAL1, PCF11, FAM50A, PIP, TECPR1, MMGT1, RPL18, HNRNPK, CROT, TUFM, HK1, DSTN, ABTB1, GATAD2B, CLEC18C, FABP4, TYROBP, HSP90B1, USPL1, CEACAM19, PSMA4, EIF2S2, HP, TMEM230,
KHDRBS1, PRRX2, ZDHHC8, UQCRQ, SFXN3, PDAP1, HSPE1, CTNND1, SRFBP1, TTYH2, SSR4, ST6GAL1, ZNF669, GNB1, WASF2, ORAI3, PRMT1, BTNL3, FADS2, ARCN1, SYNE2, CCDC8, TSC22D3, CXCL12, FAM43B,
SMDT1, ZNF768, RARRES2, PRSS23, ANKRD20A1, UBC, IDH3B, GTF2A2, KDM2A, GRK6, FAM53C, TMTC3, CHPT1, HOXC13, SERP2, METTL21A, SLC39A1, SOD2, NT5C1B, CEP19, PSMA1, EZH1, EIF3E, BNC2, UBE2Q1,
NUCLEOLIN, SFRP2, SNX27, CD46, ENC1, UBR1, KAT2A, PUM1, RALB, SF3B6, AP2A1, RIMS1, RBM17, LPL, GABPB2, CTSH, C1RL, TSPAN3, DRC2, RBFOX2, DEPP1, MED13, BLCAP, NDRG1, ZFP36L2,
REEP5, SLC28A1, LHX8, PRICKLE2, NDUFB4, KCNK5, MON1A, LAMP1, FSCN1, NDUFA12, SLC3A2, RPP30, LENG8, IFNK, NAALADL2, NHERF1, GAB3, LMTK1, CSGALNACT1, LRRC7, TEX261, MARCKS, ATP1B2, MIB1, RPS19BP1,
TECRL, GPATCH4, C16orf78, GNPTG, B4GALT5, XKR8, DUSP6, DDX21, LONRF1, TCP1, CHMP4B, LCMT1, GALNT2, CSN2, NPLOC4, WSB1, HSPA1A, CUX1, GRM4, MFRP, IMP3, DUSP1, IGFBP5, CYP2A7, PRDX1,
ST6GALNAC2, CABIN1, CERS6, UQCRC1, ADH5, WDR45, ARPC5, CFAP58, ADPGK, WIPI2, KLHL23, MRPS11, TMEM9B, MTIF3, THAP4, ACIN1, PSMD2, ESPN, SIRT2, CENPH, ARGLU1, PTK2, PTGR1, WIPF1, VPS36,
CNTRL, TRPC3, HCFC1R1, PHB2, SOD1, CIC, BBS1, RAB23, ADH1A, TAMALIN, HSF4, LYSMD4, MAP10, PUS7, ZFP69, OAS3, LAP3, ABCA8, RRS1, CFAP53, EIF3B, RPS14, TXNIP, LIN7C, SPTLC3,
AGAP3, PDGFC, BLOC1S1, PPP4R1, EGR4, IL18BP, SERPINA3, PELP1, EIF5A, GPN3, PSMB6, LPP, DNAI3, RTL6, CES2, NDUFV1, NIN, SNRPB, TIGD7, DNAH6, TMT1A, REM1, MYH9, RPL10A, KIF5B,
ZNF384, COPA, RAB6C, NRSN2, CNDP2, P4HB, LARP1B, MRPS18B, BSDC1, PDXDC1, CCT7, YLPM1, ESCO2, ATP6V1G1, ZDHHC19, FTO, ZNF35, SLC5A12, UBE4A, PIGO, ATG4D, NDUFA13, GINS2, NECAB3, VAMP1,
PIWIL4, POMP, AFAP1, CRISPLD2, SEMA3F, SCAF1, INTS3, S100A5, NR1D2, TDRD9, TMEM59L, LMNTD1, TBC1D14, GOLM2, C1orf87, RNF7, PFKP, POLE3, TXN2, CAMTA1, HNRNPM, ASPH, SMOX, COX7B, ZNRF4,
C11orf58, MCTP1, TIMP1, COL27A1, AFF4, PYCR1, TCEAL9, MAP2K2, LRRIQ3, SCN1B, YY1AP1, ARHGAP22, ARPC2, IGFBP7, SFSWAP, AMMECR1, RPS7, TRUB1, CLIC4, CHD8, CTDNEP1, CRCP, ATP9A, AK7, H2AX,
TOMM40, TBCA, BCL2L13, TRIR, METAP1, MIIP, HLCS, ENTREP3, SAT1, FAHD2B, XPNPEP1, RAB2B, SLC29A3, SPRY1, CELF1, BIRC6, WWC2, NOLC1, CMPK2, RHOB, CWC22, THY1, GNPDA1, ATP13A3, NUP210L,
GDF11, MORF4L2, ATOX1, NCSTN, MAEA, KGD4, TUBA4A, ITGB1, DCAF6, GTF2I, LIPE, DRC1, DHX32, AGXT2, RTKN, IRGQ, TLCD3B, HSD17B4, IQCC, GRTP1, HERPUD2, GSS, TTBK1, PSME2, MIS18BP1,
TBC1D8B, XRCC6, EIF1AX, CAPZA2, NAT16, H1-0, FAM156A, SERPINI1, BIRC2, KTN1, COPS5, CAVIN3, MARK4, ZDHHC7, RGS4, IRF2BP1, IARS2, DRAM2, IL1RAP, SEPTIN9, PAM16, MRFAP1, RPS23, COL15A1, HAGH,
PP2D1, MYCBPAP, MT3, TEX35, FAM162B, KRTAP4-2, PSMC6, PAK4, TIMP3, EVPL, ELOF1, ZIC1, DAB2, GDPD1, RAB31, REXO2, COPB2, PUF60, RBM25, SND1, VWF, SATB1, SNX22, SNAPIN, UBE2E1,
FUS, RBM26, NECTIN2, HES1, HLA-DPB1, TXNDC17, ZBTB4, ZNF706, VCP, OAZ1, LAPTM5, LRRC4C, MRPL33, RAB1B, PRR14, LSMEM2, STAU1, TMEM254, HSPA1B, NEFM, ZMYM3, TXNDC11, SNHG32, KIF3B, PSMC2,
RPL38, GPNMB, POU6F2, FBLN1, NBL1, FLOT2, ZC3H11A, YBX1, HCLS1, C7, FAM3C, DCDC2, SMARCE1, SEPTIN7, MYDGF, ATP13A4, RNF31, WBP1L, PKIA, PALM2AKAP2, PGAP2, NHP2, CANX, TIMMDC1, FGFR1,
ANKRD31, CD59, TMX3, TMEM203, PPCS, DPP9, IGSF9, CLDN1, CILK1, CCNG1, LRRC8D, FERMT2, RAB6B, TMED10, SARS1, ERGIC1, CD109, PITPNM2, HNRNPH3, ELP3, SSBP1, SPARCL1, DRG1, SSR2, RABL3,
CSTF2, SLC39A6, PSMB4, GEMIN5, PSMD10, KIAA0319L, ACSL1, SEMA4A, SEMA3G, C1S, OR52K1, XPNPEP3, CHRM5, GPR107, AP3S1, BRD3, CCDC148, BECN1, ANKS1A, MDH1, SRSF6, EEF1B2, IL22RA2, SNW1, MGLL,
ZNF146, TMEM44, SAMD11, TAFA4, FPGS, LSM5, ACAT1, ANKRD35, CDK5RAP3, MARVELD3, INPP5E, HNRNPH2, TENT4A, UTP23, IDH1, TNPO2, MBP, AK5, CHMP4A, ZNF692, ZNF521, ARHGAP17, ZNF300, CENPL, ATP5F1D,
AVPI1, CD83, GLP1R, TAP1, MPC2, ARHGAP26, QARS, DHX36, RPL23, CCDC62, ZFYVE16, EI24, SFXN5, FSCB, ATP6V0E2, FGF13, NOP53, RPL32, CFAP45, ETV3, TAF11, UBE2E2, ATP5MJ, ARFGAP3, ARV1,
CIAO2A, PLPPR2, SF3B1, ZBTB9, GIMAP7, DDB2, NYAP2, RPS6KA1, GKAP1, DDX42, ZNRF2, NDUFB11, NPTX1, C1orf56, ITGA9, GFOD1, RPL10, MCL1, MRC2, SYNPO, CTSC, VMP1, STXBP1, DDX24, TBK1,
ZYX, C1orf122, MPPED1, POU1F1, PLEKHB2, POGZ, ATPAF1, LTBP2, INSIG1, BCAS1, HAX1, SLCO6A1, HIPK2, NBEA, IFT80, COL4A2, BUB3, ABHD17A, RHOA, GPR153, FIP1L1, MAPK8IP1, CBX2, RSPH1, COX5A,
TMPRSS15, EIF2B2, FBRS, MAN1A1, UBA1, BAIAP2, GP1BB, TAX1BP1, FGF21, ASAP1, SAFB, FEZ1, GOLPH3, PRRC2C, CNTNAP1, TFDP2, IFFO1, CCND3, SNRPC, TRPV6, SPG11, ADIRF, PSMC5, SLC8B1, PLCD1,
FOXJ1, FN1, IFI27, GIGYF2, COL11A2, IFT57, ITPRIP, ALDH3A2, OGN, GABARAPL2, FBXO8, PHYHIP, CFB, TRIAP1, CTSK, INPP5A, CDKN1A, DHX40, TFF1, AKAP12, SET, PGK1, BUD31, S100A11, ALS2CL,
KIF1C, RELN, PCBP1, DRC4, PPP2R1A, RPL11, CNTN4, AZI2, KDELR2, RIGI, EXOSC3, ISCU, ADAMTS18, EPS15, PSG1, GRIK1, COPS9, HSPA12A, RRAGA, RPS5, XPO7, ISY1, XPO6, NT5C3B, SLCO4C1,
CAPS2, POLR2F, DDHD1, PRAF2, SHISA3, JTB, SETD2, SERPINE2, STAC, CREB3L2, MRPS34, GNAI2, ZNF585A, LTBR, NFIL3, MTUS1, MRPL11, CNPY3, NDUFV2, VDAC1, ZNF284, MBIP, PRCP, FNTA, PLEK2,
WSB2, RPGR, NDEL1, GNG5B, NAA20, CIMIP2C, EIF3G, RAPGEF3, PTP4A1, CD2, MKNK1, ZBED1, DYNC1I2, HSPB8, PDGFRA, PRR13, SAMD9, DDX5, UBTF, CEP20, LUZP1, RASA1, RAP1A, RIPOR1, RFTN2,
INTS10, UCHL1, BNIP2, FAM153B, PALLD, STMN2, CLEC4F, PCNP, TIMM13, CXCR2, S100A10, DNAJC4, HSBP1, SUGCT, TWIST1, PHLDB2, OR5T3, MXRA8, HMX1, MARS1, FGD1, PDCL3, TNRC6A, EFCAB13, DAZAP2,
PTPRA, IMMP2L, CCDC71, NIFK, PLIN3, USP5, CDHR3, NCAPD3, SMIM29, BAG1, IKZF1, EEF1D, C5orf15, MYL9, DCTN5, STEEP1, SSRP1, MAPK8IP3, RGS2, DNAJA1, ABCA13, FBXO7, CUTA, GET1, FAM32A,
MEGF9, PYGO1, EFEMP1, LASP1, RNF13, KDM1B, NT5E, CD99, QSOX1, DYDC2, CLK3, CDC50B, MXI1, ARHGAP33, SGCE, CHRNB2, CAPN2, CSDE1, OCA2, GARS1, SUDS3, FANCF, RPL22, ATP6V0E1, MKNK2,
ADO, LILRA4, ZNF563, CSNK1A1, FLNA, NIPAL3, CCDC92, PER2, SLC35A2, CNP, CBX3, ABCB9, BTAF1, CACYBP, CAPNS1, ARPC1A, SNAP25, SSB, MTSS2, KPNB1, NEDD8, CLUH, HERC4, CREB3L3, AOC3,
RPL34, PIH1D1, SLC25A3, ZNF75D, DDAH2, RPS21, CCNL1, RBM48, FAM111B, AUP1, TNIK, SEPTIN10, SLC1A5, PKLR, ARHGAP35, CDC42BPA, CDRT15, DDX17, PPP1R3B, IL6, DDX59, SARNP, PDZD9, CHMP5, PDCD6IP,
CYCS, GPX4, LGALS3, ELAVL3, LIF, CELF3, TTC3, SRSF5, FRG1, FAH, PRKAG1, CHMP7, PBX2, TGFBR3, IL17RE, PNRC1, ACADSB, LAPTM4A, SH2B3, MRPL18, ZFAND5, MEST, DDX19B, EDIL3, OLA1,
ADCY3, RAP1GDS1, ANXA11, SPP1, ZNF547, MRPL23, ZNF76, KAZN, RPS24, SRL, PDCD4, CCDC117, CD74, AAMDC, FOLR2, PNRC2, DAB1, ATP5PF, RNF44, SCRN3, TPM1, GPBP1, RSAD1, SMC1A, C1QTNF6,
CHPF, ADIPOR2, CHMP1A, KLC1, SACK1A, AHR, DENR, H3-3B, CYRIB, MMP19, SRCAP, TMEM70, SCP2, N4BP2L2, PSAP, SIPA1L2, NPDC1, NUTM2F, IMP4, ANAPC13, RNF11, CD2BP2, TOP1, DDRGK1, HDAC3,
FAAP20, COX6B1, ZNF462, TMEM196, AKAP11, LRP10, SCPEP1, FSD1L, MFSD2A, MIDN, SMPD4, ANKRD10, DNAAF5, ANKRD16, CYB5R3, PPP6R3, ZC3H6, LSM1, PAK1IP1, HDAC7, AP2S1, LARS1, POFUT3, KLHL38, HIVEP2,
PSMB1, RGS22, DHX15, PIANP, TRAM1, SAMD14, NCBP2, ETFB, PLP1, KCTD7, DDIT4, MAP3K1, SYCP3, REC114, NPM1, SF3B2, CDK12, SCD5, SPATA16, DUOX2, GPAT4, KIF13A, MRPS5, CYFIP2, MRPL24,
FLYWCH2, AARS1, TMEM14B, MZB1, SLC6A17, SH3RF2, ZNF212, SBNO1, ATP8A2, TPR, RSRP1, SLC25A20, ADAR, KHDRBS2, RNH1, TERF1, RPF2, COX14, TUBB, RAB3GAP1, RERG, PTPN11, ALK, CPAP, TCEAL3,
RNF10, CLTRN, NOTCH4, MAGED1, SDHD, PTCHD3, PDCL2, EIF3K, WNT3A, HDAC8, HSPA5, GRIPAP1, VOPP1, TMEM128, PPP3CA, FKBP1C, CBX6, RNPS1, PRDM11, SERGEF, UBE2L6, ARFRP1, NCAPG2, SHANK2, MLF2,
FAM229B, PPHLN1, RTN3, GBP7, ADAMTSL4, SERBP1, ARL6IP1, FABP7, ADCY5, ZNF629, HDAC2, FBXL3, COA4, IMPA1, NADK2, SFRP4, PPP3CB, LRRC59, LMOD3, SDHAF4, TMEM68, NDST1, CYB561D1, MYO10, PTPN6,
DNTTIP1, SNRNP48, COG8, HDGFL1, STRAP, PATJ, ZNF7, ADAM32, HSF2, GOLGA7, ACTR1A, MRPL35, TEX2, RNASE1, ZNF565, GALNT11, CLDN5, BLTP3B, UPK3B, LRTOMT, MT-ND6, SUGT1, RHCE, NDUFA1, RPL9,
CST3, IGFBP4, BLOC1S6, GPX1, RPS6, STARD7, COX6A1, SERHL2, VIM, BTF3L4, UBB, AGO2, PLOD3, MDM2, UBAP1, PPIH, GTF3C1, EIF4A3, LITAF, GANAB, RNASEH2C, NECAB1, KAT8, TNFRSF13B, ANKRD24,
RPS26, ZFAND2B, MACF1, MYO7B, RHBDD3, LAMTOR1, YWHAQ, TRIM16, NDUFS4, ADAMTS15, KIF27, STK40, ZNF624, ERV3-1, SLC39A13, ATOSA, NSA2, CSMD3, HIGD1A, PRTFDC1, MBTPS1, TATDN2, ENOPH1, DMGDH, RPN2,
SERF1A, ITIH2, ATAT1, EIF3H, CTSB, PSMD3, KIF5C, DSPP, GAB4, AGL, RUSC1, MYLK3, TCF15, VPS72, C14orf39, CZIB, AHNAK2, ARVCF, GSTP1, LIMS4, ILF3, TSPAN8, CALCOCO2, SLC2A1, TNPO3,
ZNF639, NASP, TMEM214, NDUFAB1, EIF4B, MLXIPL, SUPT5H, PDCL, MRFAP1L1, CASK, AEBP1, ACADS, TCTN2, DYNC1LI2, B2M, ADAMTSL3, TXN, PKHD1L1, ARMC6, ZDHHC6, RHNO1, EIF1B, RPL14, NMB, WASHC2A,
LRP11, RAB3IL1, SLPI, LUM, ADD1, RHD, CCDC73, PLAAT4, UBQLN1, CHORDC1, SCGB1C1, PSMC1, ABCD3, PAXBP1, MYL6, DPM3, PRDM4, NDRG2, ZFAND3, ZNF28, VAMP4, ANXA7, CALCA, TERT, ANP32B,
CMAS, DPP10, CPT1B, SH2B2, FANK1, UFM1, ATP5PB, VPS39, IK, RABGAP1L, NDUFC1, PRDX5, UBE2C, QNG1, SCLT1, USP9X, MSN, DMRTB1, NRK, ZNF551, ULK4, PEBP1, FBXO34, SPATA18, CFAP97D1,
PPP2R5B, HELQ, LGALS3BP, ACAP1, AWAT1, ZNF189, ANXA5, SPMIP5, ELOC, PPT2, BAG3, ARK2N, CFAP300, MAP2K5, PLPP3, ATP2B4, FMR1, ZNF331, PKM, PLPPR5, H3-5, GNG5, PTPN18, XRCC1, PACS1,
ZNF607, NEFH, FABP2, ARSK, NOP56, STX19, CD63, PMP22, STK32B, LIME1, ZNF385B, UGDH, LZIC, HIF1A, BZW1, BLVRB, WBP2, LSM6, TTC6, TIMM17B, CNST, COX4I1, SPINT2, REEP1, NDUFB10,
FRA10AC1, GCOM1, CLTA, ATP5F1A, SPG7, C11ORF48, FADS1, OSBPL8, SHC1, SUSD6, METTL5, EIF4A1, PRPH, FSTL1, CYP4F12, DMRT2, FMN1, TEAD3, FKBP2, HDLBP, MSL1, UBE2O, SLF1, CENPS-CORT, CCDC83,
ARHGAP42, MTRFR, TBCB, ANKRD13C, ABLIM1, FKBP8, TGM7, TBC1D8, UBE3D, CSPP1, KLHL9, CIRBP, RWDD1, LEPR, COL6A1, HLA-DRA, FUNDC1, SRRD, NR2C2, GSTA4, TNFRSF1B, RGS5, CDK2AP1, OSBPL1A, TINF2,
DDX49, ENY2, MATR3, LRIG1, CLSTN1, NDUFB2, GH2, TMPRSS11A, TP53I11, SH3GLB1, AKAP8, F5H5A5, UBA52, KCTD12, CENPBD1P, STIP1, TMTC1, MISP, ZNF181, CAPZB, COL6A3, SMG5, LARP1, REEP3, DHRS4,
AKR1B1, GUCA2A, POLR2A, PLCXD1, RPS15, CYP2A13, PRPF38A, PGAM4, ZNF579, IFNAR2, B3GLCT, RGS18, RBM5, DOCK3, LRCH4, COL3A1, FUBP3, JUNB, CRTC3, DCTN2, BCOR, RPL37A, DCBLD1, RAB1A, TJP1,
RAB3GAP2, UBN1, DARS1, KDM5C, FAU, PLEKHG6, JAK1, BCL11A, CCDC157, RPS11, CPN2, NOL4L, FBXW8, NDUFB6, PRRT3, NUF2, SNAP91, TMEM109, RSF1, IPO13, SYPL1, WDR45B, CCL7, DYNLL1, PRX,
UNC13A, SUMF2, APMAP

Gene list: Ophthalmic_nerve
